microRNA set: CYCS
Species: Homo sapiens
Database: miEAA, miRTarBase mature

microRNAs (133):
- hsa-miR-106a-5p
- hsa-miR-106b-5p
- hsa-miR-1207-5p
- hsa-miR-122b-3p
- hsa-miR-1304-3p
- hsa-miR-1306-5p
- hsa-miR-148a-3p
- hsa-miR-150-5p
- hsa-miR-16-5p
- hsa-miR-17-5p
- hsa-miR-1827
- hsa-miR-186-3p
- hsa-miR-1915-3p
- hsa-miR-192-5p
- hsa-miR-193b-5p
- hsa-miR-197-3p
- hsa-miR-1976
- hsa-miR-20a-5p
- hsa-miR-20b-5p
- hsa-miR-21-3p
- hsa-miR-2116-3p
- hsa-miR-212-5p
- hsa-miR-215-5p
- hsa-miR-22-3p
- hsa-miR-2861
- hsa-miR-302a-3p
- hsa-miR-302b-3p
- hsa-miR-302c-3p
- hsa-miR-302d-3p
- hsa-miR-302e
- hsa-miR-3170
- hsa-miR-3176
- hsa-miR-3187-3p
- hsa-miR-3190-5p
- hsa-miR-320c
- hsa-miR-34a-5p
- hsa-miR-34b-3p
- hsa-miR-361-5p
- hsa-miR-3614-5p
- hsa-miR-3663-5p
- hsa-miR-3664-3p
- hsa-miR-3671
- hsa-miR-371a-5p
- hsa-miR-371b-5p
- hsa-miR-372-3p
- hsa-miR-372-5p
- hsa-miR-373-3p
- hsa-miR-373-5p
- hsa-miR-378a-5p
- hsa-miR-3918
- hsa-miR-3922-3p
- hsa-miR-3926
- hsa-miR-3929
- hsa-miR-4279
- hsa-miR-4284
- hsa-miR-4312
- hsa-miR-4435
- hsa-miR-4456
- hsa-miR-4478
- hsa-miR-4512
- hsa-miR-4649-3p
- hsa-miR-4695-5p
- hsa-miR-4701-5p
- hsa-miR-4713-5p
- hsa-miR-4716-5p
- hsa-miR-4722-3p
- hsa-miR-4722-5p
- hsa-miR-4726-3p
- hsa-miR-4731-5p
- hsa-miR-4755-3p
- hsa-miR-4757-5p
- hsa-miR-4763-3p
- hsa-miR-4768-3p
- hsa-miR-4772-3p
- hsa-miR-4781-3p
- hsa-miR-485-5p
- hsa-miR-494-3p
- hsa-miR-498-5p
- hsa-miR-5089-5p
- hsa-miR-510-5p
- hsa-miR-512-3p
- hsa-miR-513c-5p
- hsa-miR-514b-5p
- hsa-miR-519d-3p
- hsa-miR-520a-3p
- hsa-miR-520b-3p
- hsa-miR-520c-3p
- hsa-miR-520d-3p
- hsa-miR-520e-3p
- hsa-miR-520g-3p
- hsa-miR-520h
- hsa-miR-526b-3p
- hsa-miR-532-3p
- hsa-miR-548s
- hsa-miR-5589-5p
- hsa-miR-588
- hsa-miR-6076
- hsa-miR-6131
- hsa-miR-6132
- hsa-miR-616-5p
- hsa-miR-619-5p
- hsa-miR-622
- hsa-miR-6506-5p
- hsa-miR-6511b-5p
- hsa-miR-665
- hsa-miR-6727-3p
- hsa-miR-6744-3p
- hsa-miR-6747-3p
- hsa-miR-6764-5p
- hsa-miR-6778-3p
- hsa-miR-6797-3p
- hsa-miR-6808-5p
- hsa-miR-6811-5p
- hsa-miR-6814-5p
- hsa-miR-6819-3p
- hsa-miR-6836-5p
- hsa-miR-6840-3p
- hsa-miR-6843-3p
- hsa-miR-6848-3p
- hsa-miR-6855-5p
- hsa-miR-6877-3p
- hsa-miR-6878-3p
- hsa-miR-6884-5p
- hsa-miR-6890-3p
- hsa-miR-6890-5p
- hsa-miR-6893-5p
- hsa-miR-7160-5p
- hsa-miR-7977
- hsa-miR-8057
- hsa-miR-891b
- hsa-miR-93-3p
- hsa-miR-93-5p
- hsa-miR-940
